positive regulation of Arp2/3 complex-mediated actin nucleation
Gallus gallus, Gene Ontology annotations

Any process that activates or increases the frequency, rate or extent of Arp2/3 complex-mediated actin nucleation.

Identifier: GO:2000601
Synonyms: positive regulation of actin filament branch nucleation; positive regulation of branched actin filament nucleation
Parent terms: is a regulation of Arp2/3 complex-mediated actin nucleation; is a positive regulation of actin nucleation
Regulates: positively regulates Arp2/3 complex-mediated actin nucleation
Aspect: biological process
Evidence codes: IBA biological aspect of ancestor; IEA electronic annotation

Genes annotated directly (6):
- NCKAP1 (NCK associated protein 1): involved in, IEA
- WASF2 (WAS protein family member 2): involved in, IBA
- WASF3 (WASP family member 3): involved in, IBA
- WASF3L (WASP family member 3 like): involved in, IBA
- FCHSD2 (FCH and double SH3 domains 2): involved in, IEA
- CYFIP1 (cytoplasmic FMR1 interacting protein 1): involved in, IEA
